protein depolymerization (GO:0051261)
Caenorhabditis elegans, WormEnrichr library GO Biological Process GeneRIF

Set type: genes linked to the term through PubMed papers that mention both

Genes (13):
unc-6, epn-1, unc-87, chc-1, arp-6, pfn-1, aipl-1, ska-1, unc-60, tmd-2, dhc-3, unc-78, rad-51
